Organism: Homo sapiens
Source: Rat Genome Database disease ontology annotations
Evidence codes: IAGP association of genotype and phenotype; ISS sequence or structural similarity

Genes annotated directly (1):
- CD2AP (CD2 associated protein): IAGP from ClinVar; IAGP from OMIM; IAGP from ClinVar PMID:10514378; 5 more

Disease: focal segmental glomerulosclerosis 3
A focal segmental glomerulosclerosis that has material basis in loss of function mutation in the CD2AP gene on chromosome 6p12.3.
Identifier: DOID:0112245
Synonyms: CD2AP-related condition; FSGS3
Parent terms: is a autosomal genetic disease; is a focal segmental glomerulosclerosis
